Organism: Homo sapiens
Source: Enrichr library PheWeb 2019
Set type: genes mapped to variants associated with a trait
Resource: http://pheweb.sph.umich.edu/

Genes (16):
NARF BCL9 CDH4 GHITM SPOCK3 OBP2B AC003101.1 LITAF ATP6V1C2 FAM135B GRID2 LONRF1 MSRA CNOT4 TMEM167A TMEM132B

Set: Benign neoplasm of thyroid glands
